Organism: Homo sapiens
Source: Harmonizome dataset GeneRIF Biological Term Annotations
Set type: biological term
Association: gene-biological term associations from literature-supported statements describing functions of genes
Measurement: association by literature curation

Genes (15):
CFTR, SLC8A3, SLC24A2, SLC26A3, YWHAE, KCNJ5, SLC26A2, SLC8A1, SLC8A2, SLC9A3, SLC4A1, CA9, SLC9A2, NHERF2, SLC26A4

Set: exchangers
